# (R)-Ro65-6570

Organism: Homo sapiens
Source: Probes & Drugs

Targets (4):
- OPRK1 (opioid receptor kappa 1): biochemical pActivity 7.7; cellular pActivity 7.7
- OPRL1 (opioid related nociceptin receptor 1): agonist; biochemical pActivity 8.5; cellular pActivity 9.39
- OPRD1 (opioid receptor delta 1): biochemical pActivity 7.0; cellular pActivity 7.0
- OPRM1 (opioid receptor mu 1): biochemical pActivity 8.4; cellular pActivity 8.4
